D-glucosamine biosynthetic process
Rattus norvegicus, Gene Ontology annotations

The chemical reactions and pathways resulting in the formation of glucosamine (2-amino-2-deoxyglucopyranose), an aminodeoxysugar that occurs in combined form in chitin.

Identifier: GO:0006042
Synonyms: chitosamine biosynthesis; chitosamine biosynthetic process; glucosamine anabolism; glucosamine biosynthesis; glucosamine biosynthetic process; glucosamine formation
Parent terms: is a D-glucosamine metabolic process; is a glucosamine-containing compound biosynthetic process
Aspect: biological process
Evidence codes: IDA direct assay

Genes annotated directly (1):
- Gfpt1 (glutamine fructose-6-phosphate transaminase 1): involved in, IDA PMID:10898949
